Gene list: DG(18:0/18:4(6Z,9Z,12Z,15Z)/0:0)
Species: Homo sapiens
Database: Harmonizome dataset HMDB Metabolites of Enzymes
Link: http://www.hmdb.ca/metabolites/HMDB07164
Set type: metabolite
Association: protein-metabolite associations by manual literature curation
Measurement: association by literature curation

Genes (120):
- AGK (acylglycerol kinase)
- AKAP13 (A-kinase anchoring protein 13)
- ARAF (A-Raf proto-oncogene, serine/threonine kinase)
- ARHGAP29 (Rho GTPase activating protein 29)
- ARHGAP45 (Rho GTPase activating protein 45)
- ARHGEF2 (Rho/Rac guanine nucleotide exchange factor 2)
- ARHGEF28 (Rho guanine nucleotide exchange factor 28)
- AWAT1 (acyl-CoA wax alcohol acyltransferase 1)
- AWAT2 (acyl-CoA wax alcohol acyltransferase 2)
- BRAF (B-Raf proto-oncogene, serine/threonine kinase)
- CDC42BPA (CDC42 binding protein kinase alpha)
- CDC42BPB (CDC42 binding protein kinase beta)
- CDC42BPG (CDC42 binding protein kinase gamma)
- CDIPT (CDP-diacylglycerol--inositol 3-phosphatidyltransferase)
- CDS1 (CDP-diacylglycerol synthase 1)
- CDS2 (CDP-diacylglycerol synthase 2)
- CEL (carboxyl ester lipase)
- CHN1 (chimerin 1)
- CHN2 (chimerin 2)
- CHPT1 (choline phosphotransferase 1)
- CIT (citron rho-interacting serine/threonine kinase)
- DAGLA (diacylglycerol lipase alpha)
- DAGLB (diacylglycerol lipase beta)
- DEF8 (differentially expressed in FDCP 8 homolog)
- DGAT1 (diacylglycerol O-acyltransferase 1)
- DGAT2 (diacylglycerol O-acyltransferase 2)
- DGAT2L6 (diacylglycerol O-acyltransferase 2 like 6)
- DGKA (diacylglycerol kinase alpha)
- DGKB (diacylglycerol kinase beta)
- DGKD (diacylglycerol kinase delta)
- DGKE (diacylglycerol kinase epsilon)
- DGKG (diacylglycerol kinase gamma)
- DGKH (diacylglycerol kinase eta)
- DGKI (diacylglycerol kinase iota)
- DGKK (diacylglycerol kinase kappa)
- DGKQ (diacylglycerol kinase theta)
- DGKZ (diacylglycerol kinase zeta)
- GAL3ST1 (galactose-3-O-sulfotransferase 1)
- GMIP (GEM interacting protein)
- KSR1 (kinase suppressor of ras 1)
- KSR2 (kinase suppressor of ras 2)
- LIPC (lipase C, hepatic type)
- LIPE (lipase E, hormone sensitive type)
- LIPF (lipase F, gastric type)
- LIPG (lipase G, endothelial type)
- LPL (lipoprotein lipase)
- MOGAT1 (monoacylglycerol O-acyltransferase 1)
- MOGAT2 (monoacylglycerol O-acyltransferase 2)
- MOGAT3 (monoacylglycerol O-acyltransferase 3)
- MYO9A (myosin IXA)
- MYO9B (myosin IXB)
- PCYT1A (phosphate cytidylyltransferase 1A, choline)
- PDZD8 (PDZ domain containing 8)
- PGS1 (phosphatidylglycerophosphate synthase 1)
- PITPNM1 (phosphatidylinositol transfer protein membrane associated 1)
- PLCB1 (phospholipase C beta 1)
- PLCB2 (phospholipase C beta 2)
- PLCB3 (phospholipase C beta 3)
- PLCB4 (phospholipase C beta 4)
- PLCD1 (phospholipase C delta 1)
- PLCD3 (phospholipase C delta 3)
- PLCD4 (phospholipase C delta 4)
- PLCE1 (phospholipase C epsilon 1)
- PLCG1 (phospholipase C gamma 1)
- PLCG2 (phospholipase C gamma 2)
- PLCH1 (phospholipase C eta 1)
- PLCH2 (phospholipase C eta 2)
- PLCZ1 (phospholipase C zeta 1)
- PLEKHM1 (pleckstrin homology and RUN domain containing M1)
- PLEKHM1P1 (pleckstrin homology and RUN domain containing M1 pseudogene 1)
- PLEKHM3 (pleckstrin homology domain containing M3)
- PLPP1 (phospholipid phosphatase 1)
- PLPP2 (phospholipid phosphatase 2)
- PLPP3 (phospholipid phosphatase 3)
- PNLIP (pancreatic lipase)
- PNLIPRP1 (pancreatic lipase related protein 1)
- PNLIPRP2 (pancreatic lipase related protein 2 (gene/pseudogene))
- PNLIPRP3 (pancreatic lipase related protein 3)
- PNPLA2 (patatin like domain 2, triacylglycerol lipase)
- PNPLA3 (patatin like domain 3, 1-acylglycerol-3-phosphate O-acyltransferase)
- PNPLA4 (patatin like domain 4, phospholipase and triacylglycerol lipase)
- PRKCA (protein kinase C alpha)
- PRKCB (protein kinase C beta)
- PRKCD (protein kinase C delta)
- PRKCE (protein kinase C epsilon)
- PRKCG (protein kinase C gamma)
- PRKCH (protein kinase C eta)
- PRKCI (protein kinase C iota)
- PRKCQ (protein kinase C theta)
- PRKCZ (protein kinase C zeta)
- PRKD1 (protein kinase D1)
- PRKD2 (protein kinase D2)
- PRKD3 (protein kinase D3)
- RACGAP1 (Rac GTPase activating protein 1)
- RAF1 (Raf-1 proto-oncogene, serine/threonine kinase)
- RAPGEF2 (Rap guanine nucleotide exchange factor 2)
- RASGRP1 (RAS guanyl releasing protein 1)
- RASGRP2 (RAS guanyl releasing protein 2)
- RASGRP3 (RAS guanyl releasing protein 3)
- RASGRP4 (RAS guanyl releasing protein 4)
- RASSF1 (Ras association domain family member 1)
- RASSF5 (Ras association domain family member 5)
- ROCK1 (Rho associated coiled-coil containing protein kinase 1)
- ROCK2 (Rho associated coiled-coil containing protein kinase 2)
- SGMS1 (sphingomyelin synthase 1)
- SGMS2 (sphingomyelin synthase 2)
- SNTG1 (syntrophin gamma 1)
- STAC (SH3 and cysteine rich domain)
- STAC2 (SH3 and cysteine rich domain 2)
- STAC3 (SH3 and cysteine rich domain 3)
- TNS2 (tensin 2)
- TRPC3 (transient receptor potential cation channel subfamily C member 3)
- TRPC6 (transient receptor potential cation channel subfamily C member 6)
- TRPC7 (transient receptor potential cation channel subfamily C member 7)
- UNC13A (unc-13 homolog A)
- UNC13B (unc-13 homolog B)
- UNC13C (unc-13 homolog C)
- VAV1 (vav guanine nucleotide exchange factor 1)
- VAV2 (vav guanine nucleotide exchange factor 2)
- VAV3 (vav guanine nucleotide exchange factor 3)
